Phenotype: chromosome/plasmid maintenance: decreased (part 7 of 7)
Species: Saccharomyces cerevisiae S288C
Database: Saccharomyces Genome Database phenotype annotations
Description: The stable maintenance of chromosomes or plasmids.
Child terms with annotated genes: chromosome/plasmid maintenance: decreased (doxycycline) (110); chromosome/plasmid maintenance: decreased (methyl methanesulfonate) (28); chromosome/plasmid maintenance: decreased (nocodazole) (3); chromosome/plasmid maintenance: decreased (benomyl) (3); chromosome/plasmid maintenance: decreased (radicicol) (1)

Genes whose perturbation gives this phenotype, continued:
- CLB2: overexpression, classical genetics, >1.5 fold increase in mini-chromosome loss relative to wt, using a single-cell quantitative chromoso PMID:25823586; null, heterozygous diploid, increase in mini-chromosome loss relative to wt, using a single-cell quantitative chromosome transmi PMID:25823586; null, heterozygous diploid, systematic mutation set, >1.5 fold increase in mini-chromosome loss relative to wt, using a single-cell quantitative chromoso PMID:25823586
- RAD50: null, classical genetics, 657-fold increase in the rate of gross chromosomal rearrangement (GCR), indicative of genome instabi PMID:11429610
- MST27: null, heterozygous diploid, systematic mutation set, diploid bimater (BiM) assay, haploinsufficiency results in chromosome instability (CIN); scored >= 2 standard deviations above th PMID:23825022
- OMA1: null, heterozygous diploid, systematic mutation set, >1.5 fold increase in mini-chromosome loss relative to wt, using a single-cell quantitative chromoso PMID:25823586
- CDC26: null, heterozygous diploid, >2-fold increase in the rate of chromosome loss, indicative of chromosome instability (CIN) PMID:18245329
- VFA1: null, heterozygous diploid, systematic mutation set, diploid bimater (BiM) assay, haploinsufficiency results in chromosome instability (CIN); scored >= 2 standard deviations above th PMID:23825022; null, heterozygous diploid, systematic mutation set, >1.5 fold increase in mini-chromosome loss relative to wt, using a single-cell quantitative chromoso PMID:25823586
- FLP1: reduction of function, classical genetics, decreased recombination PMID:2407737
- REI1: null, heterozygous diploid, systematic mutation set, diploid bimater (BiM) assay, haploinsufficiency results in chromosome instability (CIN); scored >= 2 standard deviations above th PMID:23825022; null, heterozygous diploid, systematic mutation set, >1.5 fold increase in mini-chromosome loss relative to wt, using a single-cell quantitative chromoso PMID:25823586
- YHL012W: null, heterozygous diploid, systematic mutation set, diploid bimater (BiM) assay, haploinsufficiency results in chromosome instability (CIN); scored >= 2 standard deviations above th PMID:23825022
- SWC3: null, classical genetics, increase in chromosome instability (CIN) relative to wt using a single-cell quantitative chromosome  PMID:36350688
- BRE1 (E3 ubiquitin-protein ligase BRE1): null, classical genetics, significantly higher plasmid loss rates per cell division PMID:22851644
- GET1: null, heterozygous diploid, systematic mutation set, >1.5 fold increase in mini-chromosome loss relative to wt, using a single-cell quantitative chromoso PMID:25823586
- RFM1: null, heterozygous diploid, systematic mutation set, diploid bimater (BiM) assay, haploinsufficiency results in chromosome instability (CIN); scored >= 2 standard deviations above th PMID:23825022; null, heterozygous diploid, systematic mutation set, >1.5 fold increase in mini-chromosome loss relative to wt, using a single-cell quantitative chromoso PMID:25823586
- SAP155: overexpression, heterozygous diploid, systematic mutation set, mean frequency of loss of heterozygosity (LOH) at the CAN1 locus increased at least 2-fold; frequent PMID:30244280
- RSC2: overexpression, systematic mutation set, a-like faker (ALF) assay, dosage chromosome instability (dCIN) involving chromosome loss, rearrangement and/or gene conversion PMID:27551064; null, classical genetics, reduction in segregation efficiency and retention of a modified 2-μm plasmid that lacks FLP1 (pKan4) PMID:33330615
- REV7 (Rev7p): null, heterozygous diploid, >2-fold increase in the rate of chromosome loss, indicative of chromosome instability (CIN) PMID:18245329
- BOL2: overexpression, systematic mutation set, a-like faker (ALF) assay, dosage chromosome instability (dCIN) involving chromosome loss, rearrangement and/or gene conversion PMID:27551064; overexpression, systematic mutation set, chromosome transmission fidelity (CTF) assay, dosage chromosome instability (dCIN) involving chromosome loss PMID:27551064
- PSO2: null, classical genetics, increased gross chromosomal rearrangements PMID:22912599; overexpression, systematic mutation set, a-like faker (ALF) assay, dosage chromosome instability (dCIN) involving chromosome loss, rearrangement and/or gene conversion PMID:27551064; overexpression, systematic mutation set, chromosome transmission fidelity (CTF) assay, dosage chromosome instability (dCIN) involving chromosome loss PMID:27551064
- YOR097C: null, heterozygous diploid, systematic mutation set, diploid bimater (BiM) assay, haploinsufficiency results in chromosome instability (CIN); scored >= 2 standard deviations above th PMID:23825022
- MRPL28: null, heterozygous diploid, systematic mutation set, diploid bimater (BiM) assay, haploinsufficiency results in chromosome instability (CIN); scored >= 2 standard deviations above th PMID:23825022; null, heterozygous diploid, systematic mutation set, >1.5 fold increase in mini-chromosome loss relative to wt, using a single-cell quantitative chromoso PMID:25823586
- FRM2: null, heterozygous diploid, systematic mutation set, diploid bimater (BiM) assay, haploinsufficiency results in chromosome instability (CIN); scored >= 2 standard deviations above th PMID:23825022
- PSK2: null, heterozygous diploid, systematic mutation set, diploid bimater (BiM) assay, haploinsufficiency results in chromosome instability (CIN); scored >= 2 standard deviations above th PMID:23825022
- GDI1: null, heterozygous diploid, systematic mutation set, diploid bimater (BiM) assay, haploinsufficiency results in chromosome instability (CIN); scored >= 2 standard deviations above th PMID:23825022
- ECM23: overexpression, systematic mutation set, a-like faker (ALF) assay, dosage chromosome instability (dCIN) involving chromosome loss, rearrangement and/or gene conversion PMID:27551064; overexpression, systematic mutation set, chromosome transmission fidelity (CTF) assay, dosage chromosome instability (dCIN) involving chromosome loss PMID:27551064
- RPS4A: null, heterozygous diploid, systematic mutation set, >1.5 fold increase in mini-chromosome loss relative to wt, using a single-cell quantitative chromoso PMID:25823586
- JAC1 (J-type chaperone JAC1): overexpression, systematic mutation set, a-like faker (ALF) assay, dosage chromosome instability (dCIN) involving chromosome loss, rearrangement and/or gene conversion PMID:27551064
- JNM1: overexpression, heterozygous diploid, systematic mutation set, mean frequency of loss of heterozygosity (LOH) at the CAN1 locus increased at least 2-fold; frequent PMID:30244280
- MMT2: null, heterozygous diploid, systematic mutation set, diploid bimater (BiM) assay, haploinsufficiency results in chromosome instability (CIN); scored >= 2 standard deviations above th PMID:23825022; null, heterozygous diploid, systematic mutation set, >1.5 fold increase in mini-chromosome loss relative to wt, using a single-cell quantitative chromoso PMID:25823586
- SDC25: null, heterozygous diploid, >2-fold increase in the rate of chromosome loss, indicative of chromosome instability (CIN) PMID:18245329; null, heterozygous diploid, systematic mutation set, >1.5 fold increase in mini-chromosome loss relative to wt, using a single-cell quantitative chromoso PMID:25823586
- FAP1: null, heterozygous diploid, systematic mutation set, diploid bimater (BiM) assay, haploinsufficiency results in chromosome instability (CIN); scored >= 2 standard deviations above th PMID:23825022
- HHT2: null, classical genetics, 2-fold increase in chromosome instability (CIN) relative to wt using a single-cell quantitative chro PMID:36350688
- MBF1: null, heterozygous diploid, systematic mutation set, diploid bimater (BiM) assay, haploinsufficiency results in chromosome instability (CIN); scored >= 2 standard deviations above th PMID:23825022
- CSM1: null, classical genetics, increase in chromosome instability (CIN) relative to wt using a single-cell quantitative chromosome  PMID:36350688
- YPP1: null, heterozygous diploid, systematic mutation set, diploid bimater (BiM) assay, haploinsufficiency results in chromosome instability (CIN); scored >= 2 standard deviations above th PMID:23825022
- RGA2: null, heterozygous diploid, systematic mutation set, diploid bimater (BiM) assay, haploinsufficiency results in chromosome instability (CIN); scored >= 2 standard deviations above th PMID:23825022
- PUB1: null, heterozygous diploid, systematic mutation set, diploid bimater (BiM) assay, haploinsufficiency results in chromosome instability (CIN); scored >= 2 standard deviations above th PMID:23825022
- NPL3: unspecified, classical genetics, increase in mini-chromosome loss relative to wt, using a single-cell quantitative chromosome transmi PMID:25823586
- PAT1: null, classical genetics, ~5.8-fold increase in the rate of chromosomal missegregation based on an increase in 5-FOA resistanc PMID:8972867; null, homozygous diploid, meiosis I, ~4-fold increase in frequency of chromosomal missegregation during meiosis I, based of assay using a PMID:8972867
- PSF3: null, heterozygous diploid, systematic mutation set, diploid bimater (BiM) assay, haploinsufficiency results in chromosome instability (CIN); scored >= 2 standard deviations above th PMID:23825022
- CDC7: overexpression, heterozygous diploid, systematic mutation set, mean frequency of loss of heterozygosity (LOH) at the CAN1 locus increased at least 2-fold; frequent PMID:30244280; conditional, classical genetics, permissive temperature (23°C), 7-fold reduction in the retention of a CEN-reporter plasmid on non-selective media; indicative of ch PMID:34432494
- CYM1: overexpression, systematic mutation set, a-like faker (ALF) assay, dosage chromosome instability (dCIN) involving chromosome loss, rearrangement and/or gene conversion PMID:27551064; overexpression, systematic mutation set, chromosome transmission fidelity (CTF) assay, dosage chromosome instability (dCIN) involving chromosome loss PMID:27551064
- PST1: null, heterozygous diploid, systematic mutation set, diploid bimater (BiM) assay, haploinsufficiency results in chromosome instability (CIN); scored >= 2 standard deviations above th PMID:23825022
- MTF1: null, heterozygous diploid, systematic mutation set, >1.5 fold increase in mini-chromosome loss relative to wt, using a single-cell quantitative chromoso PMID:25823586
- NTR2: null, heterozygous diploid, systematic mutation set, diploid bimater (BiM) assay, haploinsufficiency results in chromosome instability (CIN); scored >= 2 standard deviations above th PMID:23825022
- ZEO1: null, heterozygous diploid, systematic mutation set, diploid bimater (BiM) assay, haploinsufficiency results in chromosome instability (CIN); scored >= 2 standard deviations above th PMID:23825022; null, heterozygous diploid, systematic mutation set, >1.5 fold increase in mini-chromosome loss relative to wt, using a single-cell quantitative chromoso PMID:25823586
- ITC1 (Itc1p): null, heterozygous diploid, systematic mutation set, diploid bimater (BiM) assay, haploinsufficiency results in chromosome instability (CIN); scored >= 2 standard deviations above th PMID:23825022; overexpression, systematic mutation set, chromosome transmission fidelity (CTF) assay, dosage chromosome instability (dCIN) involving chromosome loss PMID:27551064
- THI2: overexpression, systematic mutation set, chromosome transmission fidelity (CTF) assay, dosage chromosome instability (dCIN) involving chromosome loss PMID:27551064
- PLM2: null, heterozygous diploid, systematic mutation set, diploid bimater (BiM) assay, haploinsufficiency results in chromosome instability (CIN); scored >= 2 standard deviations above th PMID:23825022
- SPC98: null, heterozygous diploid, haploinsufficiency results in an increased frequency of chromosome loss, indicative of chromosome in PMID:23825022; null, heterozygous diploid, systematic mutation set, diploid bimater (BiM) assay, haploinsufficiency results in chromosome instability (CIN); scored >= 2 standard deviations above th PMID:23825022
- RFC2: conditional, homozygous diploid, permissive temperature (25°C), increased frequency of chromosome loss PMID:9671499; overexpression, systematic mutation set, chromosome transmission fidelity (CTF) assay, dosage chromosome instability (dCIN) involving chromosome loss PMID:27551064
- BUB1: null, classical genetics, 46-fold increase in chromosome instability (CIN) relative to wt using a single-cell quantitative chr PMID:36350688
- RMT2: null, heterozygous diploid, systematic mutation set, diploid bimater (BiM) assay, haploinsufficiency results in chromosome instability (CIN); scored >= 2 standard deviations above th PMID:23825022; null, heterozygous diploid, systematic mutation set, >1.5 fold increase in mini-chromosome loss relative to wt, using a single-cell quantitative chromoso PMID:25823586
- SOV1: null, heterozygous diploid, systematic mutation set, diploid bimater (BiM) assay, haploinsufficiency results in chromosome instability (CIN); scored >= 2 standard deviations above th PMID:23825022; null, heterozygous diploid, systematic mutation set, >1.5 fold increase in mini-chromosome loss relative to wt, using a single-cell quantitative chromoso PMID:25823586
- RFC4: null, heterozygous diploid, >2-fold increase in the rate of chromosome loss, indicative of chromosome instability (CIN) PMID:18245329
- YAL037C-A: null, heterozygous diploid, systematic mutation set, diploid bimater (BiM) assay, haploinsufficiency results in chromosome instability (CIN); scored >= 2 standard deviations above th PMID:23825022
- ATG14: null, heterozygous diploid, systematic mutation set, diploid bimater (BiM) assay, haploinsufficiency results in chromosome instability (CIN); scored >= 2 standard deviations above th PMID:23825022; null, heterozygous diploid, systematic mutation set, >1.5 fold increase in mini-chromosome loss relative to wt, using a single-cell quantitative chromoso PMID:25823586
- JJJ2: null, heterozygous diploid, systematic mutation set, diploid bimater (BiM) assay, haploinsufficiency results in chromosome instability (CIN); scored >= 2 standard deviations above th PMID:23825022; null, heterozygous diploid, systematic mutation set, >1.5 fold increase in mini-chromosome loss relative to wt, using a single-cell quantitative chromoso PMID:25823586
- LSM3: null, heterozygous diploid, systematic mutation set, diploid bimater (BiM) assay, haploinsufficiency results in chromosome instability (CIN); scored >= 2 standard deviations above th PMID:23825022
- CHK1: null, heterozygous diploid, systematic mutation set, diploid bimater (BiM) assay, haploinsufficiency results in chromosome instability (CIN); scored >= 2 standard deviations above th PMID:23825022; null, heterozygous diploid, systematic mutation set, >1.5 fold increase in mini-chromosome loss relative to wt, using a single-cell quantitative chromoso PMID:25823586
- PEP5: null, heterozygous diploid, systematic mutation set, >1.5 fold increase in mini-chromosome loss relative to wt, using a single-cell quantitative chromoso PMID:25823586
- MFT1: null, classical genetics, increase in chromosome instability (CIN) relative to wt using a single-cell quantitative chromosome  PMID:36350688
- VPS29: null, heterozygous diploid, systematic mutation set, diploid bimater (BiM) assay, haploinsufficiency results in chromosome instability (CIN); scored >= 2 standard deviations above th PMID:23825022
- NUP157: overexpression, systematic mutation set, a-like faker (ALF) assay, dosage chromosome instability (dCIN) involving chromosome loss, rearrangement and/or gene conversion PMID:27551064; overexpression, systematic mutation set, chromosome transmission fidelity (CTF) assay, dosage chromosome instability (dCIN) involving chromosome loss PMID:27551064
- UTP22: null, heterozygous diploid, >2-fold increase in the rate of chromosome loss, indicative of chromosome instability (CIN) PMID:18245329
- RFA1: conditional, classical genetics, 1342-fold increase in the rate of gross chromosomal rearrangement (GCR), indicative of genome instab PMID:11429610; overexpression, classical genetics, >1.5 fold increase in mini-chromosome loss relative to wt, using a single-cell quantitative chromoso PMID:25823586
- PDS1: overexpression, systematic mutation set, a-like faker (ALF) assay, dosage chromosome instability (dCIN) involving chromosome loss, rearrangement and/or gene conversion PMID:27551064
- DPB11: conditional, large-scale survey, permissive temperature (23°C), elevated rates of gross chromosomal rearrangements observed using a YAC assay PMID:12865298; null, heterozygous diploid, >2-fold increase in the rate of chromosome loss, indicative of chromosome instability (CIN) PMID:18245329
- TOF1: null, classical genetics, 113-fold increase in chromosome instability (CIN) relative to wt using a single-cell quantitative ch PMID:36350688
- SHH3: null, heterozygous diploid, systematic mutation set, diploid bimater (BiM) assay, haploinsufficiency results in chromosome instability (CIN); scored >= 2 standard deviations above th PMID:23825022
- MRE11: null, classical genetics, 629-fold increase in the rate of gross chromosomal rearrangement (GCR), indicative of genome instabi PMID:11429610; null, classical genetics, increase in chromosome instability (CIN) relative to wt using a single-cell quantitative chromosome  PMID:36350688
- YRA2: null, heterozygous diploid, systematic mutation set, diploid bimater (BiM) assay, haploinsufficiency results in chromosome instability (CIN); scored >= 2 standard deviations above th PMID:23825022
- CTR1: null, heterozygous diploid, systematic mutation set, diploid bimater (BiM) assay, haploinsufficiency results in chromosome instability (CIN); scored >= 2 standard deviations above th PMID:23825022; null, heterozygous diploid, systematic mutation set, >1.5 fold increase in mini-chromosome loss relative to wt, using a single-cell quantitative chromoso PMID:25823586
- ORC1: overexpression, systematic mutation set, a-like faker (ALF) assay, dosage chromosome instability (dCIN) involving chromosome loss, rearrangement and/or gene conversion PMID:27551064; overexpression, systematic mutation set, chromosome transmission fidelity (CTF) assay, dosage chromosome instability (dCIN) involving chromosome loss PMID:27551064
- SPC25: null, heterozygous diploid, systematic mutation set, diploid bimater (BiM) assay, haploinsufficiency results in chromosome instability (CIN); scored >= 2 standard deviations above th PMID:23825022
- MPF1: null, heterozygous diploid, systematic mutation set, diploid bimater (BiM) assay, haploinsufficiency results in chromosome instability (CIN); scored >= 2 standard deviations above th PMID:23825022; null, heterozygous diploid, systematic mutation set, >1.5 fold increase in mini-chromosome loss relative to wt, using a single-cell quantitative chromoso PMID:25823586
- BFR2: null, heterozygous diploid, >2-fold increase in the rate of chromosome loss, indicative of chromosome instability (CIN) PMID:18245329
- MRX3: null, heterozygous diploid, systematic mutation set, diploid bimater (BiM) assay, haploinsufficiency results in chromosome instability (CIN); scored >= 2 standard deviations above th PMID:23825022
- APC11: null, heterozygous diploid, systematic mutation set, diploid bimater (BiM) assay, haploinsufficiency results in chromosome instability (CIN); scored >= 2 standard deviations above th PMID:23825022; overexpression, heterozygous diploid, systematic mutation set, mean frequency of loss of heterozygosity (LOH) at the CAN1 locus increased at least 2-fold; frequent PMID:30244280
- YDR131C: overexpression, systematic mutation set, a-like faker (ALF) assay, dosage chromosome instability (dCIN) involving chromosome loss, rearrangement and/or gene conversion PMID:27551064; overexpression, systematic mutation set, chromosome transmission fidelity (CTF) assay, dosage chromosome instability (dCIN) involving chromosome loss PMID:27551064
- FZO1: overexpression, systematic mutation set, a-like faker (ALF) assay, dosage chromosome instability (dCIN) involving chromosome loss, rearrangement and/or gene conversion PMID:27551064
- PHO85: null, heterozygous diploid, systematic mutation set, diploid bimater (BiM) assay, haploinsufficiency results in chromosome instability (CIN); scored >= 2 standard deviations above th PMID:23825022; null, heterozygous diploid, systematic mutation set, >1.5 fold increase in mini-chromosome loss relative to wt, using a single-cell quantitative chromoso PMID:25823586
- SPP2: null, heterozygous diploid, >2-fold increase in the rate of chromosome loss, indicative of chromosome instability (CIN) PMID:18245329
- SSN2: null, heterozygous diploid, systematic mutation set, diploid bimater (BiM) assay, haploinsufficiency results in chromosome instability (CIN); scored >= 2 standard deviations above th PMID:23825022; null, heterozygous diploid, systematic mutation set, >1.5 fold increase in mini-chromosome loss relative to wt, using a single-cell quantitative chromoso PMID:25823586
- TNA1: overexpression, systematic mutation set, a-like faker (ALF) assay, dosage chromosome instability (dCIN) involving chromosome loss, rearrangement and/or gene conversion PMID:27551064
- BOL1: null, heterozygous diploid, systematic mutation set, diploid bimater (BiM) assay, haploinsufficiency results in chromosome instability (CIN); scored >= 2 standard deviations above th PMID:23825022
- INP52: overexpression, systematic mutation set, chromosome transmission fidelity (CTF) assay, dosage chromosome instability (dCIN) involving chromosome loss PMID:27551064
- PMU1: null, heterozygous diploid, systematic mutation set, diploid bimater (BiM) assay, haploinsufficiency results in chromosome instability (CIN); scored >= 2 standard deviations above th PMID:23825022
- FRK1: overexpression, systematic mutation set, chromosome transmission fidelity (CTF) assay, dosage chromosome instability (dCIN) involving chromosome loss PMID:27551064
- LSC2: null, heterozygous diploid, systematic mutation set, diploid bimater (BiM) assay, haploinsufficiency results in chromosome instability (CIN); scored >= 2 standard deviations above th PMID:23825022; null, heterozygous diploid, systematic mutation set, >1.5 fold increase in mini-chromosome loss relative to wt, using a single-cell quantitative chromoso PMID:25823586; overexpression, heterozygous diploid, systematic mutation set, mean frequency of loss of heterozygosity (LOH) at the CAN1 locus increased at least 2-fold; frequent PMID:30244280
- MRT4: null, heterozygous diploid, systematic mutation set, diploid bimater (BiM) assay, haploinsufficiency results in chromosome instability (CIN); scored >= 2 standard deviations above th PMID:23825022
- FPY1: overexpression, systematic mutation set, a-like faker (ALF) assay, dosage chromosome instability (dCIN) involving chromosome loss, rearrangement and/or gene conversion PMID:27551064; overexpression, systematic mutation set, chromosome transmission fidelity (CTF) assay, dosage chromosome instability (dCIN) involving chromosome loss PMID:27551064
- TAF8: overexpression, systematic mutation set, a-like faker (ALF) assay, dosage chromosome instability (dCIN) involving chromosome loss, rearrangement and/or gene conversion PMID:27551064
- PAM1: overexpression, systematic mutation set, a-like faker (ALF) assay, dosage chromosome instability (dCIN) involving chromosome loss, rearrangement and/or gene conversion PMID:27551064; overexpression, systematic mutation set, chromosome transmission fidelity (CTF) assay, dosage chromosome instability (dCIN) involving chromosome loss PMID:27551064
- ADE13: overexpression, classical genetics, >1.5 fold increase in mini-chromosome loss relative to wt, using a single-cell quantitative chromoso PMID:25823586
- PPH21: null, heterozygous diploid, >2-fold increase in the rate of chromosome loss, indicative of chromosome instability (CIN) PMID:18245329; overexpression, heterozygous diploid, systematic mutation set, mean frequency of loss of heterozygosity (LOH) at the CAN1 locus increased at least 2-fold; frequent PMID:30244280
- SPC97: null, heterozygous diploid, haploinsufficiency results in an increased frequency of chromosome loss, indicative of chromosome in PMID:23825022; overexpression, systematic mutation set, a-like faker (ALF) assay, dosage chromosome instability (dCIN) involving chromosome loss, rearrangement and/or gene conversion PMID:27551064; overexpression, systematic mutation set, chromosome transmission fidelity (CTF) assay, dosage chromosome instability (dCIN) involving chromosome loss PMID:27551064
- NUP188: null, heterozygous diploid, systematic mutation set, >1.5 fold increase in mini-chromosome loss relative to wt, using a single-cell quantitative chromoso PMID:25823586; overexpression, systematic mutation set, a-like faker (ALF) assay, dosage chromosome instability (dCIN) involving chromosome loss, rearrangement and/or gene conversion PMID:27551064
- ORC2: conditional, classical genetics, permissive temperature (23°C), enhanced mitotic loss of a centromeric plasmid; 12 fold PMID:8266071; reduction of function, classical genetics, increase in rDNA marker loss, an indicator that ORC hyposumoylation results in altered genomic stabi PMID:35926881
- DIP5: null, heterozygous diploid, >2-fold increase in the rate of chromosome loss, indicative of chromosome instability (CIN) PMID:18245329; null, heterozygous diploid, systematic mutation set, diploid bimater (BiM) assay, haploinsufficiency results in chromosome instability (CIN); scored >= 2 standard deviations above th PMID:23825022; null, heterozygous diploid, systematic mutation set, >1.5 fold increase in mini-chromosome loss relative to wt, using a single-cell quantitative chromoso PMID:25823586
- MRH1: null, heterozygous diploid, systematic mutation set, diploid bimater (BiM) assay, haploinsufficiency results in chromosome instability (CIN); scored >= 2 standard deviations above th PMID:23825022
- SLD7: null, heterozygous diploid, systematic mutation set, diploid bimater (BiM) assay, haploinsufficiency results in chromosome instability (CIN); scored >= 2 standard deviations above th PMID:23825022
- PTH1: null, heterozygous diploid, systematic mutation set, diploid bimater (BiM) assay, haploinsufficiency results in chromosome instability (CIN); scored >= 2 standard deviations above th PMID:23825022; null, heterozygous diploid, systematic mutation set, >1.5 fold increase in mini-chromosome loss relative to wt, using a single-cell quantitative chromoso PMID:25823586
- QCR6: overexpression, systematic mutation set, a-like faker (ALF) assay, dosage chromosome instability (dCIN) involving chromosome loss, rearrangement and/or gene conversion PMID:27551064; overexpression, systematic mutation set, chromosome transmission fidelity (CTF) assay, dosage chromosome instability (dCIN) involving chromosome loss PMID:27551064
- CDC6: conditional, classical genetics, semi-permissive temperature (28°C), elevated frequency of artificial circular minichromosome loss PMID:3064490; overexpression, systematic mutation set, a-like faker (ALF) assay, dosage chromosome instability (dCIN) involving chromosome loss, rearrangement and/or gene conversion PMID:27551064; overexpression, systematic mutation set, chromosome transmission fidelity (CTF) assay, dosage chromosome instability (dCIN) involving chromosome loss PMID:27551064
- YML083C: null, heterozygous diploid, systematic mutation set, >1.5 fold increase in mini-chromosome loss relative to wt, using a single-cell quantitative chromoso PMID:25823586
- TEL1: null, classical genetics, >2-fold increase in chromosome instability; increased frequency of class I, telomere-proximal recomb PMID:32287268
- RGP1: overexpression, systematic mutation set, a-like faker (ALF) assay, dosage chromosome instability (dCIN) involving chromosome loss, rearrangement and/or gene conversion PMID:27551064
- DID2: overexpression, systematic mutation set, a-like faker (ALF) assay, dosage chromosome instability (dCIN) involving chromosome loss, rearrangement and/or gene conversion PMID:27551064; overexpression, systematic mutation set, chromosome transmission fidelity (CTF) assay, dosage chromosome instability (dCIN) involving chromosome loss PMID:27551064

Further genes annotated to more specific terms (83):
DFR1 TAF10 SLN1 MED6 RPT6 SRB6 SRP68 MTW1 SKI6 FIP1 WBP1 GPN2 POL2 DBF4 FOL2 NUP85 PSF2 SEC18 BET1 ARP7 DPB2 TOA1 CDC45 SRP72 ERG26
SEC31 RSP5 ESC1 TFB3 DOP1 NOP10 SMC4 COP1 ARP4 RPC10 SPT16 UBC9 TAF12 CDC8 PRP6 SPC24 SLD5 TAF2 NSE1 CSE1 ERG10 KEI1 DED81 VRG4 SPC19
LAS17 POB3 UFD1 POL30 CKS1 TAF7 RSC6 POL12 CHD1 MED8 PMI40 SEC10 PSF1 TIP20 SPC110 ALG14 MCM5 OST2 PRP16 MOB1 TAF9 TAF13 RAD3 ALG11 PRI2
SRP102 EPL1 SEN1 PLP2 SPC3 YDR341C EXO84 REA1
